Organism: Mus musculus (genes given as human orthologs)
Source: Harmonizome dataset MPO Gene-Phenotype Associations
Set type: phenotype
Association: gene-phenotype associations from phenotyping studies of knockout mice
Measurement: association by various assays depending on phenotype

Genes (13):
- PRCP (prolylcarboxypeptidase)
- JUND (JunD proto-oncogene, AP-1 transcription factor subunit)
- EIF3M (eukaryotic translation initiation factor 3 subunit M)
- ATF4 (activating transcription factor 4)
- AGR2 (anterior gradient 2, protein disulphide isomerase family member)
- FOXP2 (forkhead box P2)
- RBL1 (RB transcriptional corepressor like 1)
- PTGS2 (prostaglandin-endoperoxide synthase 2)
- NPY (neuropeptide Y)
- ADIPOQ (adiponectin, C1Q and collagen domain containing)
- PPARG (peroxisome proliferator activated receptor gamma)
- PLIN1 (perilipin 1)
- PDE10A (phosphodiesterase 10A)

Gene set: decreased total fat pad weight
less than average weight of the fat pads (Mammalian Phenotype Ontology, MP_0008907)
Link: http://www.informatics.jax.org/searches/Phat.cgi?id=MP:0008907
